Organism: Rattus norvegicus
Source: Alliance of Genome Resources disease annotations
Evidence codes: IEA electronic annotation

Associated genes (5):
- Bmp4 (bone morphogenetic protein 4): implicated via orthology, IEA based on BMP4 (Hsa)
- Chrna3 (cholinergic receptor nicotinic alpha 3 subunit): implicated via orthology, IEA based on CHRNA3 (Hsa)
- Hspa1b (heat shock protein family A (Hsp70) member 1B): implicated via orthology, IEA based on HSPA1B (Hsa)
- Lifr (LIF receptor subunit alpha): implicated via orthology, IEA based on Lifr (Mmu)
- Zng1a (Zn regulated GTPase metalloprotein activator 1A): implicated via orthology, IEA based on Zng1 (Mmu)

Further genes annotated to more specific terms (6):
Dstyk, Mmp9, Nrip1, Pax2, Tbx18, Timp1

Disease: congenital anomalies of the kidney and urinary tract
A urinary system disease characterized by structural malformations in the kidney and/or urinary tract containing vesicoureteral reflux.
Identifier: DOID:0080205
Synonyms: CAKUT; congenital anomalies of kidney and urinary tract; CONGENITAL ANOMALY OF KIDNEY AND URINARY TRACT; MCDK; multicystic kidney dysplasia; non-syndromic renal or urinary tract malformation
Parent terms: is a kidney disease; is a vesicoureteral reflux
Child terms with annotated genes: congenital anomalies of the kidney and urinary tract 3 (1); congenital anomalies of the kidney and urinary tract 1 (1); congenital anomalies of the kidney and urinary tract 2 (4); renal coloboma syndrome (1); ureteropelvic junction obstruction (4)
